Organism: Nakaseomyces glabratus CBS 138
Source: Gene Ontology annotations
Aspect: biological process
Evidence codes: IMP mutant phenotype

Genes annotated directly (1):
- AUS1: acts upstream of or within, IMP PMID:17913716

Further genes annotated to more specific terms (1):
TIR3

GO term: sterol transport
The directed movement of sterols into, out of or within a cell, or between cells, by means of some agent such as a transporter or pore. Sterols are steroids with one or more hydroxyl groups and a hydrocarbon side-chain in the molecule.
Identifier: GO:0015918
Parent terms: is a lipid transport; is a organic hydroxy compound transport
Child terms with annotated genes: sterol import (2)
